Organism: Homo sapiens
Source: KEA3, mentha library
Content: binding partners from mentha

Interacting proteins (108):
AGAP1, ANKRD34A, APOL2, ATP5F1B, BTRC, C1QBP, CALU, CAMSAP2, CBY1, CDC25B, CDC25C, CDK16, CGN, CKAP4, CNTNAP4, CSNK2A1, CSNK2B, DCLK1, DDX21, DDX5, DENND1A, DENND4A, DENND4C, DEPDC1B, DRG1,
EIF2A, EIF2S1, EIF2S2, EIF4E2, FAM110A, FAM110B, FAM53C, FBXW11, GAB2, GIGYF1, GIGYF2, HDAC4, HDAC7, HNRNPA0, HNRNPM, INPP5E, KCTD3, KIF13B, KIF1B, KIF1C, KSR1, LARP1, LIMA1, LMNA, LPIN3,
LRFN1, LRRC59, MAGI1, MAP3K21, MAPKAP1, MELK, MRPS31, NADK, NAV1, NF1, OSBPL6, PARP1, PCBP1, PHLDB2, PKP2, PKP3, PLEKHA5, PLEKHA7, POLR2F, PPM1H, PPP6C, PRKAA1, PRKAA2, PRKAB1, PRKAB2,
PRKAG1, PRPSAP2, PTEN, PTPN13, PTPN14, PYM1, RAB11FIP2, RALGPS2, RASAL2, RPL37, RPS21, RPTOR, RTKN, SH3PXD2A, SH3RF3, SIPA1L1, SRGAP2, SRSF12, STARD13, SYDE1, TANC2, TESK2, TIAM1, TRIM28, USP21,
XRCC5, XRCC6, YBX3, YWHAE, YWHAH, ZBTB21, ZC3HAV1, ZNF638

Kinase: MAST3 (microtubule associated serine/threonine kinase 3)
